NZOV9
Homo sapiens, Harmonizome dataset DepMap CRISPR Gene Dependency

Endometrioid Ovarian Cancer cell line (Cancer Dependency Map)

Link: https://depmap.org/portal/cell_line/ACH-001991
Set type: cell line
Association: gene-cell line associations by sensitivity of cell line to gene knockdown
Measurement: relative cell proliferation

Genes (847):
GRP, TRIM58, POU3F2, IRX1, IFFO2, PTN, STYXL2, SHOX2, CNTNAP4, PYCR3, SRRM4, TIMP4, MBOAT4, HDGFL1, CD300E, CADPS2, GIMAP1, FAM181A, NR4A3, FHOD3, PRDM11, CCNI2, SURF2, CFD, FZD10,
ZC3H15, MRRF, TRIM22, IFNW1, PRAMEF1, RAP1GAP, DNAAF8, CCHCR1, LRP2, ATPAF1, NBR1, XAF1, CBLIF, LSMEM2, CTSH, SNED1, PKP2, ABTB3, SORD, IGSF22, DCC, SAPCD1, DENND11, ZNF778, CRYM,
ASIC3, NKX3-2, GALNT9, HIPK3, CNKSR1, RTP1, CTPS2, RYR2, MLF2, TAS1R1, HSPB8, TNIK, TMED9, ZNF77, SSC4D, SPANXN3, CFAP73, KCNAB2, GRIN3B, CHRDL1, RNF220, SIL1, MYOM3, HOXB2, KPNA7,
MCF2L2, DENND6B, DFFB, STK35, AANAT, SLC17A6, FREY1, FAT4, TUSC1, PNMA8A, MON1B, TMC2, PLXNA4, BAALC, LYPD6B, SMPDL3B, VILL, PREPL, LRP1B, SYT3, MTIF3, CASZ1, ZNF791, PIAS4, TSGA13,
ZNF343, KRTAP12-2, HSPB6, LIPT2, KCNN1, PDHA1, NHLH2, UCK2, FOXI2, PCDHGA12, PTPRB, KRT36, ACMSD, IRGC, LPP, TARBP1, PRELP, CNNM3, ATAD3B, SLC35F2, BPIFA1, DCDC1, ACTRT1, TCHP, SHF,
PPIC, CCSAP, BRICD5, PRKCG, CLTA, ITGA8, PNMA1, KIAA1671, CCER2, PIMREG, TRPM6, ZIM2, NPAS1, TMEM200A, KCNMB1, SDR16C5, NUDCD1, MXRA8, XCL2, STK38L, PAPPA2, FMO1, TTN, BARX2, CD55,
NALCN, C5orf34, AMER3, CDKAL1, COX6B2, TLR5, PLA2G5, B4GALNT3, B3GNT3, ZKSCAN7, SPOCD1, DNMT3L, ALDH7A1, FHL2, ARMC9, ZNF862, FKBP1B, NHEJ1, RDH8, XPNPEP3, TMUB1, KDM1B, C4orf33, HYAL1, PLLP,
SUSD6, ARHGAP4, ME3, DIAPH1, ARID1B, THEM5, TMEM82, PGLYRP3, FKBP8, FCN3, OR52B6, FBLN1, ABCA10, LRGUK, RNASEL, TMEM106C, AJUBA, CDKN2AIP, OR2W3, GYS1, SSH2, MEIS3, LUZP4, ADCY3, CEP83,
SPATA2L, USP34, PER3, KIAA0513, ZBED4, NR0B1, BZW1, FOXN4, RBM46, TLCD2, TRPC6, SVOPL, ADGRE5, PGPEP1, OR2A25, BEST1, PLTP, ATPAF2, ARMC2, ZNF674, RTL10, SLC22A3, MOSPD2, PAM, KLHL14,
OR4S2, ASCL2, TP53I3, ZNF473, ETV3, BORCS7, TDP1, FAM86B2, PLAAT4, CIMIP4, CYB561, POC1B, CAVIN1, SULT1E1, DPPA5, SPANXB1, DUOXA1, SHMT2, TIGD3, RNF26, PLA2G6, TBXAS1, CYS1, ZNF606, RBPJ,
ITGB2, HORMAD2, STRA6, PLA2G2A, UGT2B7, SGSM2, GPR62, ADAMTS2, PAAF1, SPATA12, NDUFA12, IL7R, LIX1, HMX1, MID2, SAPCD2, PCDHGA7, LRRN2, PDHB, SYNPO2, ZNF729, CNTNAP3B, TP53I13, ZNF444, KLK1,
SYDE2, PRRT4, OR8J1, SPATC1, PLIN5, PDZD8, OR10G2, SYNPO, NUBPL, CCL16, CLCNKA, SYCE1L, SLC25A19, LIMD1, RNASEH1, MCM8, TMEM74B, IFI16, HCRT, EAF2, ALOX15, EIF4EBP1, PCYOX1, MARCHF2, SOX2,
FGD5, MEGF8, TCEA2, KIF13A, CCDC124, SMYD2, EPHB6, RAD54L2, SREK1IP1, TCF25, NLRX1, SLC35F3, SYT10, SYCE1, PALM, RHBDD3, CHRNG, PNLDC1, DOCK6, GOLGA5, PRR32, ACKR3, MICAL3, RFXAP, CCDC167,
DTX2, ASB18, GTPBP8, EDEM1, HTR3D, HECTD2, KIAA1217, COX19, MANBA, EIF5A2, FGR, MPV17, ANKS6, PLBD2, POR, SKIC3, MS4A6A, C11orf16, CAPN3, XPC, UGT2A1, CYP1A2, ITGA6, COX8A, FAM184A,
UGT1A5, APLNR, MTO1, PGAM2, CRABP2, DACH2, RAD52, F5, CRTAM, LDHAL6A, PBX2, HYCC2, ANG, MT1HL1, POU5F2, TMEM119, IFIT3, GLMP, MDH2, NUDT10, RNF166, LIN28A, NTMT2, ST8SIA2, SLC9D1,
TF, KIF2B, BNIP3L, ZMIZ1, IHH, ARSA, REG1B, VAMP7, CEP164, PPP1R3G, ATF7IP, GFM2, CHAMP1, MOV10, ZKSCAN1, MYOF, NDUFAF6, SLC68A1, C1orf226, OR10C1, TRMT9B, NDUFA3, CLDN16, APOBR, TAOK3,
GBE1, CLDN9, HAND1, LRRC7, ZNF577, GPD1L, TSPYL2, SMCO4, TRAPPC6A, ZNF837, NFU1, SPRY1, TCFL5, ZCCHC7, PDSS2, ZNF671, CASS4, CIB4, ZKSCAN5, FOXRED1, ODAD2, ZNF430, RELT, MACIR, ZNF695,
CLDN7, PET100, CAPS, KCNS1, PATE2, ATP1A4, TMEM223, PRAMEF12, CASP6, RHAG, GPM6A, CENPB, TAF11, FBH1, OR2A14, SESTD1, PTX3, FH, SPICE1, TOMM7, UBFD1, SIRT3, ZBTB5, CABYR, ANKRD9,
MRNIP, CD83, TASP1, ZDHHC19, GORAB, VCAM1, MCTP1, UBASH3B, CCL7, GOLIM4, RNASE11, FOXO3B, ZNF202, MYLK3, OR2V1, MTG1, KGD4, PCDH17, SNX20, PLA2G2E, RPUSD3, GALNTL5, APBA2, NECTIN4, ATMIN,
SLC31A1, ERLIN2, CMYA5, SEPHS1, LILRA4, ZNF765, CADM4, NR1H3, FBXW9, GOSR1, KRT1, SPATA32, HYLS1, H4C13, OR2A2, SRM, CCDC40, SSX3, TMEM35B, GRSF1, TCF7L2, PLK5, CARMIL1, CX3CL1, THAP6,
OR6C3, CDS1, LY6G5B, TRIT1, KIAA1191, SLC25A44, NPY5R, TPBGL, KIAA1586, SERTAD1, TBX2, ZNF277, KRTAP10-8, DLAT, GPR25, HOXB4, NDUFA9, OR4X1, PCARE, B3GNT6, KCTD17, LDHD, TACO1, CMKLR1, FDX1,
SEMA3F, TNFRSF12A, TMSB15A, NDUFB5, TMEM59L, CCNJ, CEACAM8, FNDC10, PPM1G, FGF9, NDUFB2, OR2W1, FOXB2, AQP12B, HSD17B3, SLC9C2, AGBL4, VPS4B, RASAL1, XPO7, TDP2, PAIP2, TRIM33, SLC7A9, FNDC8,
RNF208, GPR85, PPP3CA, CD109, VPS37C, GUCY1B1, ARHGAP9, MTFMT, ANGPTL2, ZNF185, FAM110D, FOXA2, XRCC4, LEF1, EPHX2, XAGE2, BCL9, OR5M11, LNPK, TSPAN6, ADGRA2, EIF4G3, ATG14, UBQLN3, BTBD2,
FASTKD5, H2BW2, FHIP2B, NHSL3, KRTAP17-1, WDR89, PLP2, KRT71, PSRC1, CHRNA1, APIP, TBXT, OR2B2, KIF5B, LYPLAL1, ZFP90, GADD45GIP1, PDE6B, SLC44A2, PHF20, PAXIP1, KLK13, ABTB2, FAM3B, MRPL13,
DLK1, GPR82, ZBED3, ZNF730, DDX28, SPEM1, ANGPTL7, CXCL16, KCND3, PNPLA4, RPH3A, FGFR1, PTH1R, LHFPL5, SACK1H, GSR, TRIM55, ICMT, FBRSL1, TMEM101, AVPR1A, PDE12, ZFYVE21, SLFN13, ELAPOR2,
BICDL1, SH2D5, CTNNB1, MAGEC2, TMEM242, DKK2, CPT1B, NOA1, LRRC58, PRRX1, ITPK1, EXT2, KCNA5, RNF122, RFPL3, C9, ZNF513, MTRFR, GABARAPL1, MSH6, ACVR1, APEX2, KRTAP10-1, SDR42E1, TBC1D4,
COQ7, PCDHA7, TOPAZ1, TMC1, LRCH2, ATP6V0A1, MALSU1, EDEM2, TFAP2D, ZNF18, RTP3, P3H1, DSTYK, NKX2-2, SLC2A10, NAV1, C1orf174, GNAZ, EVA1B, CABIN1, SCARF2, CRIPT, FBN1, CRYZL1, LIN7A,
DET1, NDUFAF5, BOLA3, CD1E, DDI1, LMO4, MRPS15, NR2E1, PRICKLE3, CALCR, DCHS1, MTM1, H3C11, ZNF628, CD164, ATOH7, TBC1D16, BAG3, ZC3HAV1, ADRA1B, QRICH1, CLMN, H1-10, HIGD2A, FCN1,
HAVCR1, IGFBP3, NARS2, RNF123, SERINC4, GFPT2, ACTN1, RCCD1, DLG3, GRB10, GPR180, TRIM72, SLC25A51, SCLY, DIS3L2, OR2J3, CAMLG, OR51E1, CPNE5, H2BC10, RIPPLY3, C3orf62, NCAM2, KRCC1, COA8,
PANK3, EEF1AKMT4, RHCE, MRPS17, C1QTNF1, PHC3, PLIN3, CARS2, C1orf159, SPANXN2, NUP62CL, PRDM2, SHB, CT47B1, GALNT8, WAPL, MME, PGCKA1, UBE2QL1, SIRT7, POU4F2, SGK2, MRPL48, ZDHHC5, NOTO,
MED13, IER5L, SYAP1, PRPSAP1, RDH13, EMP2, MIPEP, NAA80, BEX1, H4C5, DMAC2, MAGI2, PTGDR2, CA5A, CHP1, GAL3ST1, GRID1, RPIA, PANK4, OXSM, NDUFAF3, NDUFV1, GLS, AHNAK, C14orf119,
MND1, DCAF15, SCG5, KRT4, C2CD2, PGM3, UBE2V1, STK39, SPRN, GJB4, CELSR3, HTRA4, TIMMDC1, METAP1D, TRUB2, POLG, LYPD1, LRIG1, FAM20C, CLPP, ABCC10, CREG1, EPHA10, FTHL17, OR10H4,
PLOD2, FOXO3, SMUG1, TAF5L, NDUFS3, EIF4EBP2, ST8SIA3, SNX3, MRPS2, GLT8D1, SLURP1, OR1L1, CCDC92, CRISPLD1, PLXNB1, RGS3, ASAH2, GNAL, SOWAHD, PGLS, ASCL4, RBFOX3, PMM2, P2RY12, ASIC4,
NETO1, TRMT11, NRSN2, STEAP2, DARS2, CYP46A1, TIRAP, SLC6A18, AGAP2, TEDC2, NDUFS7, EID2B, HERC6, USP22, PSG3, SLC9A6, DGCR6L, HARS2, COX4I2, CALR, NAT14, PPIP5K1
